CA14 (Homo sapiens): relations recorded in MSigDB transcription factor motif sets

CA14 has its expression controlled by ARNT; FOXA1; FOXO4; GTF2A1; GTF2A2; HNF1A; LEF1; MAFG; MAX; MAZ; MYC; MYCN; NFE2L1; NR1H4; NR3C1; OR5I1; RXRA; SRY; STAT4; TEAD1; TFCP2; ZIC1; ZIC3.